# dUTP diphosphatase activity

Organism: Canis lupus familiaris
Source: Gene Ontology annotations
Aspect: molecular function
Evidence codes: IBA biological aspect of ancestor; IEA electronic annotation

Catalysis of the reaction: dUTP + H2O = dUMP + H+ + diphosphate.

Genes annotated directly (1):
- DUT (deoxyuridine triphosphatase): enables, IEA; IBA

Identifier: GO:0004170
Synonyms: dUTP pyrophosphatase activity
Parent terms: is a nucleoside triphosphate diphosphatase activity
